Organism: Homo sapiens
Source: Gene Ontology annotations
Aspect: biological process
Evidence codes: ISS sequence or structural similarity

Genes annotated directly (1):
- LHX1 (LIM homeobox 1): involved in, ISS

GO term: ectoderm formation
The formation of ectoderm during gastrulation.
Identifier: GO:0001705
Parent terms: is a formation of primary germ layer; part of ectoderm development
